Organism: Candida albicans SC5314
Source: Candida Genome Database phenotype annotations

Genes whose perturbation gives this phenotype (1):
- NOT4 (CCR4-NOT core ubiquitin-protein ligase subunit): null, homozygous diploid, classical genetics PMID:14702416

Phenotype: resistance to chemicals: normal (3-aminotriazole)
Parent terms: is a resistance to chemicals: normal
